# abnormal endometrium morphology

Organism: Mus musculus
Source: Mouse Genome Informatics, Mammalian Phenotype annotations of single-gene genotypes

any structural anomaly of the glandular mucous membrane lining of the uterine cavity that is hormonally responsive during the estrous/menstrual cycle and during pregnancy

Genes whose perturbation gives this phenotype (9):
- Hoxa11 (homeobox A11): Hoxa11<tm2.1(Hoxa13)Ssp>/Hoxa11<tm2.1(Hoxa13)Ssp> PMID:11688568
- Acsl4 (acyl-CoA synthetase long-chain family member 4): Acsl4<tm1Tty>/Acsl4<+> PMID:11409893
- Gata4 (GATA binding protein 4): Gata4<tm1.2Wtp>/Gata4<+> PMID:21248289
- Esr1 (estrogen receptor 1 (alpha)): Esr1<tm1Ksk>/Esr1<tm1Ksk> PMID:11311804
- Cables1 (CDK5 and Abl enzyme substrate 1): Cables1<tm1Lrz>/Cables1<tm1Lrz> PMID:14729625
- Lepr (leptin receptor): Lepr<db>/Lepr<db> PMID:12502493
- Fau (FAU ubiquitin like and ribosomal protein S30 fusion): Fau<tm1.1Smoc>/Fau<+> PMID:26031240
- Cenpb (centromere protein B): Cenpb<tm1Khac>/Cenpb<tm1Khac> PMID:10645947
- Egr1 (early growth response 1): Egr1<tm1Pch>/Egr1<tm1Pch> PMID:9440815

Further genes annotated to more specific terms (36):
Afp, Ap3b1, Aqp4, Arid5b, Ash1l, Bmpr1b, Brca1, Brip1, Cav1, Cdc73, Cdh5, Cdkn1b, Chd2, Chst10, Csf1, Cyp11b1, Cyp19a1, Cyp27b1, Errfi1, Fancl, Fshr, Fzd1, Hoxa, Igf2r, Kpna1,
Lef1, Lhb, Lhcgr, Mcm8, Npc1, Npr2, Pax8, Pgr, Pten, Timp1, Wnt7a

Identifier: MP:0004896
Parent terms: is a abnormal uterus morphology
Child terms with annotated genes: thin endometrium (11); endometrium hypoplasia (2); endometrium hyperplasia (13); abnormal endometrial gland morphology (21); absent endometrium (1); endometrium atrophy (1)
